Transcription factor: ZNF169 (zinc finger protein 169)
Species: Homo sapiens
Database: ChEA3 tissue library, brain
Content: genes co-expressed with the factor in samples of this tissue

Co-expressed genes (300):
KCNE4, IKZF3, SLFN12L, KIR3DX1, CA5A, PDE6A, TSLIG3C, CFAP69, CTCFL, KLRD1, ARHGAP15, OLA1P3, NLRP12, TCAF2, ZNF774, TNFRSF9, MYLK3, KCNA7, GCSAML, AMD1P4, RP11-307A17.2, LRRC2, RNF125, RP5-1000K24.2, NIBAN3,
CYSLTR1, CABP4, KCNK6, NPFFR1, INSL6, POU2AF1, SPATA6L, PARP15, TRA2A, ZNF554, ADGRF1, TMEM236, SLC25A45, ZC3H12D, GADL1, TOGARAM2, CCDC122, TCF23, ATP8B3, CASP14, ACSM2A, FCRL2, UGT1A1, TRAPPC3L, NCMAP,
DELEC1, HMGB1P8, CASP10, GALR1, FBXO48, LY9, TPH2, C4orf36, MPV17L, TECRL, RDH16, ZBTB8B, RP11-153M7.3, RP11-215G15.4, TMPRSS4, UGT2A1, CYB5R5, ZC3H11D, ACSM2B, HTN1, EYS, ACKR2, POLR2J3, SPN, RP11-484L7.2,
LINC02898, SACK1F, FMO5, C5AR2, ADH4, TRIM72, RP11-455G16.1, CRX, CCL28, XCL1, PKD1L2, INTS6, SLC30A2, LDHAL6CP, UGT1A7, ZNF556, CYP4F8, NANOG, ASB3, USHBP1, CA5B, RP11-568K15.1, KYNU, HSD17B13, CFAP74,
AC073065.3, SERPINA10, CCDC38, AC008072.1, RP11-749H20.3, KIAA2012, MMS22L, REXO1L1P, ADGRD2, ABCA6, KCNJ5, FCN1, ANKLE1, CYP1A2, ALPK1, ZNF969P, TNRC6B, TMEM212, HCAR1, HTRA4, SH2D3A, LRRC74B, GSDMA, IYD, ANKRD10,
TMEM156, PGBD4, ATP6V0D2, NOS1, SDR42E1, SULT1B1, ZNF891, SHISAL2A, TBC1D8B, WDPCP, LYL1, SLC14A2, DSG3, TMEM105, GTF2IP7, RP11-153I24.5, ZNF716, TMEM154, HELB, SPTLC3, GGT6, EFCAB3, SEC14L6, MYCBPAP, NUPR1,
TRIM73, RP11-286N22.8, ANKRD36, CTC-281F24.3, CCDC125, GABPB2, ITK, POTEC, GBP4, GLB1L3, FBXO27, MORN3, GIPR, RP11-515E23.1, CLN3, UEVLD, HSH2D, MDM4, NUGGC, FAM227A, SEPTIN14, ZNF286A, PTGIR, SPIB, BCAS4,
ABCA9, KLRK1, NMNAT1, EPPIN, TMEM182, ATP10B, C4BPB, RP11-12A20.7, BAG4, ZNF506, CYP2B7P, CYSLTR2, ZNF562, MYOM3, ACOT11, PINLYP, OR7D2, ZNF793, F2RL3, CLLU1, TPTEP1, RASEF, CPN2, DCUN1D4, ZNF471,
CFP, FER1L5, FBXL20, SLX4IP, TMEM41B, AL365202.1, FBXO15, CDH17, AP4S1, RP11-428G5.7, EIF4E, FAM221A, TLK1, RP11-74M13.4, RGPD5, ASB4, C1orf167, PCDHA9, PAN3, RP1-81D8.5, RP11-10O17.1, RP13-210D15.9, BAZ2B, RGSL1, GPR82,
DAAM1, GFI1B, GSG1, FBXO24, KLF2P4, SLC26A8, CCDC200, SLC34A2, TOR1AIP2, OPRM1, SIGLEC10, ADGRE2, STRN3, C1orf56, TPRXL, TIGD1, WHAMMP3, LEP, PCDHGA8, LHFPL5, SBNO1, RP11-453N18.1, ESR2, HSD17B2, TTC34,
DYNAP, IGLVIVOR22-2, MLANA, APOBEC3G, IQANK1, CNKSR3, GPRASP3P1, SKIDA1, CCNB3P1, DOCK8-AS1, GPR157, ASTN2, BMS1P2, CYP3A5, SMIM31, RPS6KA5, ST8SIA6, THUMPD1, RP11-124L9.2, AL023806.1, FRK, HYAL4, GOLGA6L22, MCOLN3, TLCD2,
POU5F2, ZNF665, SLC22A25, KCNMB1, PTPN7, ZNF121, ZNF292, GGTA2P, TMEM192, ZNF383, LCLAT1, GUSBP3, PCDHA4, SNX29P2, MR1, YWHAQP5, LAT2, RP4-635E18.9, NXNL2, FAM228B, OCLN, OPRD1, AC016712.1, MAK, OTUD6A
